Organism: Homo sapiens
Source: Harmonizome dataset DisGeNET Gene-Phenotype Associations
Set type: phenotype
Association: gene-phenotype associations curated from genetic association studies
Measurement: genetic association by data aggregation from genome-wide association and other genetic association studies

Genes (3):
AMT GCSH GLDC

Set: Recurrent Singultus
A contraction of the diaphragm that repeats several times per minute. In humans, the abrupt rush of air into the lungs causes the epiglottis to close, creating a hic sound. Also known as synchronous diaphragmatic flutter (SDF), or singultus, from the Latin singult, the act of catching one's breath while sobbing. The hiccup is an involuntary action involving a reflex arc. (Human Phenotype Ontology, HP_0100247)
Link: https://www.disgenet.org/browser/0/1/0/C0744897
